# protein-N-terminal amino-acid acetyltransferase activity

Organism: Nakaseomyces glabratus CBS 138
Source: Gene Ontology annotations
Aspect: molecular function
Evidence codes: IEA electronic annotation

Catalysis of the reaction: acetyl-CoA + an N-terminal L-alpha-aminoacyl-[protein] = CoA + H+ + N-terminal Nalpha-acetyl-L-alpha-aminoacyl-[protein].

Genes annotated directly (1):
- CAGL0H08547g: enables, IEA

Further genes annotated to more specific terms (1):
CAGL0E04444g

Identifier: GO:0004596
Synonyms: acetyl-CoA:peptide alpha-N-acetyltransferase activity; acetyl-CoA:peptide nalpha-acetyltransferase activity; nalpha-acetyltransferase activity; peptide alpha-N-acetyltransferase activity; protein N-terminal acetyltransferase activity
Parent terms: is a protein N-acetyltransferase activity
Child terms with annotated genes: protein N-terminal-serine acetyltransferase activity (1); protein-N-terminal-glutamate acetyltransferase activity (1)
